Organism: Xenopus laevis
Source: Alliance of Genome Resources disease annotations
Evidence codes: IEA electronic annotation

Associated genes (2):
- hk1.L (hexokinase 1 L homeolog): implicated via orthology, IEA based on HK1 (Hsa)
- hk1.S (hexokinase 1 S homeolog): implicated via orthology, IEA based on HK1 (Hsa)

Disease: retinitis pigmentosa 79
A retinitis pigmentosa that has material basis in heterozygous mutation in the HK1 gene on chromosome 10q22.
Identifier: DOID:0061108
Synonyms: RP79
Parent terms: is a autosomal dominant disease; is a retinitis pigmentosa
